Disease: primary ciliary dyskinesia 28
Species: Rattus norvegicus
Database: Alliance of Genome Resources disease annotations
Description: A primary ciliary dyskinesia that is characterized by autosomal recessive inheritance with outer and inner dynein arm defect, recurrent upper and lower airway disease, bronchiectasis, and decreased fertility and has material basis in homozygous or compound heterozygous mutation in the SPAG1 gene on chromosome 8q22.
Identifier: DOID:0110607
Synonyms: CILD28; primary ciliary dyskinesia 28 with or without situs inversus; SPAG1-RELATED DISORDERS
Parent terms: is a primary ciliary dyskinesia
Evidence codes: IEA electronic annotation

Associated genes (1):
- Spag1 (sperm associated antigen 1): implicated via orthology, IEA based on SPAG1 (Hsa)
